Relations of Homo sapiens EPB41L5 in MSigDB transcription factor motif sets, through Pathway Commons

EPB41L5 has its expression controlled by LHX3; MYOG; PITX2; SP1; TCF3.